Alendronate Action Pathway
Mus musculus, PathWhiz, Enrichment Map gene sets

Identifier: PW000137
Note: members projected from human orthologs

Genes (21):
Lipa, Mvk, Fdft1, Mvd, Cyp51, Hmgcr, Soat1, Sqle, Acat2, Msmo1, Sc5d, Hsd17b7, Idi1, Dhcr24, Pmvk, Fdps, Nsdhl, Tm7sf2, Lss, Ggps1, Ebp
